Organism: Homo sapiens
Source: DSigDB
Evidence: kinase inhibitor profiling, Roche panel

Targets (1):
- GSK3B (glycogen synthase kinase 3 beta): Ki 7.94328 nM

Compound: Kinome_2269
